Immunoglobulin heavy (IGH) orphons
Homo sapiens, HGNC gene groups

These are IGH genes that are found outside of the 14q32.33 IGH locus and therefore cannot form part of an immunoglobulin-encoding gene. References: PMID:24600447.

Identifier: HGNC group 350
Parent terms: subgroup of Immunoglobulin heavy (IGH)

Members (38):
- IGHD2OR15-2B (immunoglobulin heavy diversity 2/OR15-2B (non-functional))
- IGHV3OR16-9 (immunoglobulin heavy variable 3/OR16-9 (non-functional))
- IGHV3OR16-16 (immunoglobulin heavy variable 3/OR16-16 (pseudogene))
- IGHV3OR15-7 (immunoglobulin heavy variable 3/OR15-7 (pseudogene))
- IGHV3OR16-11 (immunoglobulin heavy variable 3/OR16-11 (pseudogene))
- IGHV1OR15-3 (immunoglobulin heavy variable 1/OR15-3 (pseudogene))
- IGHD1OR15-1A (immunoglobulin heavy diversity 1/OR15-1A (non-functional))
- IGHV3OR16-10 (immunoglobulin heavy variable 3/OR16-10 (non-functional))
- IGHV1OR15-4 (immunoglobulin heavy variable 1/OR15-4 (pseudogene))
- IGHV1OR21-1 (immunoglobulin heavy variable 1/OR21-1 (non-functional))
- IGHV3OR16-7 (immunoglobulin heavy variable 3/OR16-7 (pseudogene))
- IGHV3OR16-15 (immunoglobulin heavy variable 3/OR16-15 (pseudogene))
- IGHV3OR16-8 (immunoglobulin heavy variable 3/OR16-8 (non-functional))
- IGHV1OR15-2 (immunoglobulin heavy variable 1/OR15-2 (pseudogene))
- IGHD1OR15-1B (immunoglobulin heavy diversity 1/OR15-1B (non-functional))
- IGHEP2 (immunoglobulin heavy constant epsilon P2 (pseudogene))
- IGHV4OR15-8 (immunoglobulin heavy variable 4/OR15-8 (non-functional))
- IGHV2OR16-5 (immunoglobulin heavy variable 2/OR16-5 (non-functional))
- IGHV3OR16-6 (immunoglobulin heavy variable 3/OR16-6 (pseudogene))
- IGHV1OR15-6 (immunoglobulin heavy variable 1/OR15-6 (pseudogene))
- IGHD4OR15-4A (immunoglobulin heavy diversity 4/OR15-4A (non-functional))
- IGHV1OR16-1 (immunoglobulin heavy variable 1/OR16-1 (pseudogene))
- IGHV1OR15-5 (immunoglobulin heavy variable 1/OR15-5 (non-functional))
- IGHV1OR15-1 (immunoglobulin heavy variable 1/OR15-1 (non-functional))
- IGHV1OR15-9 (immunoglobulin heavy variable 1/OR15-9 (non-functional))
- IGHD4OR15-4B (immunoglobulin heavy diversity 4/OR15-4B (non-functional))
- IGHV1OR16-2 (immunoglobulin heavy variable 1/OR16-2 (pseudogene))
- IGHD3OR15-3A (immunoglobulin heavy diversity 3/OR15-3A (non-functional))
- IGHD3OR15-3B (immunoglobulin heavy diversity 3/OR15-3B (non-functional))
- IGHV3OR16-17 (immunoglobulin heavy variable 3/OR16-17 (non-functional))
- IGHV3OR16-14 (immunoglobulin heavy variable 3/OR16-14 (pseudogene))
- IGHV1OR16-4 (immunoglobulin heavy variable 1/OR16-4 (pseudogene))
- IGHD5OR15-5A (immunoglobulin heavy diversity 5/OR15-5A (non-functional))
- IGHD2OR15-2A (immunoglobulin heavy diversity 2/OR15-2A (non-functional))
- IGHV3OR16-13 (immunoglobulin heavy variable 3/OR16-13 (non-functional))
- IGHV1OR16-3 (immunoglobulin heavy variable 1/OR16-3 (pseudogene))
- IGHD5OR15-5B (immunoglobulin heavy diversity 5/OR15-5B (non-functional))
- IGHV3OR16-12 (immunoglobulin heavy variable 3/OR16-12 (non-functional))
